PMC6908691-41598 2019 54055 MOESM3 ESM.xlsx-Down regulated-Unnamed 0
Homo sapiens, Enrichr library Rummagene signatures

Study: PMC6908691
Set type: gene sets mined from supplementary tables of open-access papers
Resource: https://rummagene.com/

Labelled down (118):
BRCA2, RFC1, RPS3A, SCGN, SLC17A4, RASL12, UMPS, ITFG1, SOCS2, IFNK, LRRN3, CLDN7, AHSG, ANAPC5, RAB14, YIPF4, PIK3R1, CSDE1, FILIP1L, AURKA, FXYD4, MTPN, TMEM205, RASSF4, TENM1,
NOC2L, ZFAT, OPN3, GSDME, DOCK6, RBM4B, ERAP1, ALDH1L1, KALRN, PNKD, SGPL1, PRSS48, DIO1, RPS19BP1, STX19, CCSAP, TRIM13, BRD4, CBLL1, CNNM2, MAGI3, SQSTM1, CBLL2, CEP95, GEMIN5,
ANKRD23, CNTN2, H1-4, RPEL1, MPP7, WIPI1, FLRT1, ANXA4, SRSF10, RPL5, RPL22L1, CYB561D2, HMGCS2, HCN3, ADAMTS6, PCNT, FBXO7, TRO, NEDD4L, MAB21L2, ASB15, IL18, AKAP9, SHLD2, STMND1,
ATP8A2, HRG, PEMT, SMC1B, ANGPTL1, PTPRZ1, MSH6, ASIP, SPON1, FMO5, USP32, CCDC146, FBXL3, IGF2R, MASTL, TTC22, ABCG8, NUDT12, OVCH2, BTAF1, GPR155, RAI14, RPE, TIMP3, PCNX4,
PDE3B, MCM8, NRAP, ARFGEF1, SPIRE1, BRI3BP, CRB2, CACNA1D, RPS15A, CLDN20, USP6, SYNCRIP, TEX15, FSIP1, KCNRG, SMC5, A2M, TREH
